motor neuron migration
Canis lupus familiaris, Gene Ontology annotations

The orderly movement of a motor neuron from one site to another. A motor neuron is an efferent neuron that passes from the central nervous system or a ganglion toward or to a muscle and conducts an impulse that causes movement.

Identifier: GO:0097475
Parent terms: is a neuron migration
Child terms with annotated genes: spinal cord motor neuron migration (1)
Aspect: biological process
Evidence codes: ISS sequence or structural similarity

Genes annotated directly (1):
- VEGFA (vascular endothelial growth factor A): involved in, ISS

Further genes annotated to more specific terms (1):
LHX1
